Gene list: KOPN-8
Species: Homo sapiens
Database: Harmonizome dataset Sanger Dependency Map Cancer Cell Line Proteomics
Description: cell line derived from B-Lymphoblastic Leukemia Tumour (Cell Model Passports, SIDM01034)
Link: https://cellmodelpassports.sanger.ac.uk/passports/SIDM01034
Set type: cell line
Association: gene-cell line associations by differential expression of genes across cell lines
Measurement: protein expression by mass spectrometry

Higher abundance (99):
ACTBL2, ACTR2, ADGRG1, AKR1A1, ALPL, APOL4, ARHGAP17, ARHGEF7, ARIH1, ARPC2, AURKB, BID, C12orf57, CALCOCO2, CAMK2D, CAPZA1, CARHSP1, CCNA2, CCNT1, CD19, CKAP2, CKS1B, COPD2, CTBP1, DCK,
DDA1, DIAPH1, DNM1P26, ELF1, EXOSC3, FNBP1, FOXP1, FPGS, GINS3, GINS4, GTSE1, HDDC3, HMGB1, HMGB2, KIF11, KIF18A, KIFC1, LEF1, LOC102723922, LOC105369341, MATN2, MBNL1, MCM3AP, MORC2, NDRG2,
NFKB1, NIBAN2, NUSAP1, OSTF1, PALS1, PCDH9, PDLIM1, PHF3, PIK3C3, PLS1, POLA2, PPIL3, PPP1R18, PRDM10, PRDX1, PSMB8, PTGS1, PTPN6, RAB28, RABEP2, RBX1, RHOA, RNASEH2A, RNASEH2C, RPA1,
RPA3, RYBP, SCAF11, SF3B5, SLBP, SMAP1, SNCB, SNX2, SNX5, STIM2, STK10, TEX2, TIMM22, TK1, TMEM263, TNFAIP8, TOP2B, TRIT1, TRUB1, UBASH3B, UHRF1, VAT1L, ZHX2, ZKSCAN1

Lower abundance (99):
GUF1, NDUFS8, RBM15B, SAC3D1, AK9, MYOZ2, EMC2, LMAN1, PTP4A1, CD9, SLC25A22, YAP1, FCF1, HSPA13, PARVB, FAM184B, BRD7, GYS1, INTS2, ALG5, ANK3, GIPC1, TRAP1, CDKAL1, PFN2,
DHX36, NUCB1, NDUFA12, NENF, MRPS12, PIR, MGAT5, HACD3, TMED2, ECT2, MED11, CNN3, SNTB2, NDUFS6, CTTN, PSMB5, PTP4A2, RCN2, MRPS14, RBPJ, UTP6, INVS, TRAPPC6B, OR7E7P, ZBTB18,
PAM16, SEC61B, S100A16, NCLN, ALKBH4, NAB2, POP7, WDR75, NDUFS5, UBE2G2, SLC25A12, NDUFC2, SCAND3, JMJD6, DUS1L, ATG2A, MALT1, LAMP2, MRPL4, COA3, YES1, MOCS1, DNAJC19, POLRMT, SDHB,
AKT1S1, AGO2, NGFR, DPM1, SLC5A6, ALDH7A1, DERL1, PRKCI, SIRT3, GOSR2, PPM1D, LMNA, SPCS2, LYPLAL1, CCDC175, CNOT7, INTS5, MMGT1, MRPS15, GXYLT1, SLC30A7, PIGK, MIEF1, A2M
